# ces-1 (C2H2-type domain-containing protein)

Organism: Caenorhabditis elegans
Source: ChIP-Atlas target genes
Method: ChIP-seq peaks within 1 kb of the transcription start site, averaged over public experiments; at most 1,000 genes are listed

Genes ranked by mean peak score (1000):
mek-5, C37A2.8, ZK1248.17, H41C03.3, enu-3.1, smrd-1, C26H9A.3, egg-5, rpl-12, lin-54, col-71, Y49F6B.2, mrck-1, R12E2.11, set-16, drr-2, gex-3, F28E10.1, ins-13, aha-1, C25A1.15, Y80D4G.2, fic-1, lgg-2, kin-20,
txdc-9, popl-1, mrps-17, cdc-48.1, zoo-1, Y57G11C.8, arrd-4, usp-39, nep-18, tra-3, rpl-35, dld-1, nspg-9, crh-1, K05C4.10, C05D9.7, let-60, clec-9, ash-2, nosr-1, tub-2, Y71G12A.5, tin-9.2, exos-4.1, dli-1,
K08D8.6, F35A5.8, frm-5.2, Y24D9A.7, pabp-2, marc-3, vps-72, C17E4.11, C06A1.6, micu-1, Y67H2A.2, K08D8.1, C55C3.8, hsp-90, C47E8.4, C47E8.11, Y62E10A.3, smu-2, eif-3.B, Y49F6B.8, rpn-3, hsp-110, mog-4, spr-4, pxf-1,
gpap-1, scpr-1, pqbp-1.1, mdt-27, aptf-4, cnt-1, cat-6, unc-24, eat-16, etr-1, rrf-3, emb-27, rpl-38, vps-37, W05B5.1, rpl-3, C23H3.9, lin-18, ced-1, ckb-4, Y105C5A.1272, Y105C5A.1268, C15C8.7, C15C8.5, mab-20,
C18B12.4, ogt-1, rbm-39, mtm-3, atg-3, rpsa-1, rbg-3, B0393.8, tag-77, mes-6, cks-1, C09G4.4, ahsa-1, C01G10.7, nud-1, F53A2.3, F39E9.14, cmtr-2, tdp-1, F44G4.3, sop-2, magu-3, Y17G7B.22, cox-5A, acr-12,
unc-42, csnk-1, fbxa-90, efl-1, trm-1, nlf-1, ints-2, F55A4.13, trf-2, rpl-18A, cyc-2.1, Y17G9B.5, Y73B6BL.29, wbp-4, F56G4.6, pde-2, vbh-1, mrpl-17, Y54E10A.6, sike-1, chdp-1, lin-23, D1053.4, natc-1, dnj-22,
ZC487.1, cdh-9, casc-3, C54E10.6, col-181, ubl-5, cup-14, ndub-8, F32B5.2, cdk-5, mans-2, pals-22, nhr-280, C29F9.2, drr-1, ndua-7, Y52B11B.1, gsa-1, uggt-1, F32A7.8, rps-20, ekl-4, Y105E8A.14, tasp-1, rnf-113,
K01G5.10, ZK1010.10, arx-4, Y38E10A.24, Y38E10A.22, agef-1, gmn-1, Y75B8A.19, Y75B8A.18, znf-207, F13H8.2, tba-2, C47B2.2, ins-39, pqn-20, rplp-2.1, etfm-1, mig-38, F40F11.3, clc-23, neto-1, mcd-1, heri-1, spcs-3, K12H4.5,
eva-1, lgc-26, eef-1A.2, F55H2.5, tbc-3, pqn-41, B0524.6, rps-28, fat-4, Y41D4B.4, hmp-1, rga-8, ppm-1.A, Y34B4A.2, F54E4.3, vha-12, sre-47, R05G6.10, glr-1, fip-3, K12H4.6, K12H4.3, ruvb-2, T22D1.18, grk-2,
tim-1, Y75B8A.23, unc-103, magi-1, dcp-66, T27A8.7, F13C5.1, gcn-1, nos-3, Y53C12B.1, hsp-1, clec-196, somi-1, msa-1, nrde-2, atad-3, cash-1, sftb-2, W03F9.2, kat-1, kars-1, dhhc-4, F33H2.8, F33H2.3, F44E5.4,
fkh-8, srz-32, Y73F8A.5, rft-2, pole-1, F39G3.3, sms-2, arr-1, dsh-2, tag-196, tmed-3, pqn-51, K11D12.14, rps-21, T07F12.2, F44E2.3, kin-4, vps-32.1, icd-1, C56C10.7, taf-12, glb-18, srv-21, hrpk-1, apl-1,
F53F8.6, F53F8.5, rpn-9, T06D8.9, F10D7.5, pde-1, let-70, klc-1, atgp-1, atg-7, try-6, rga-4, C33A12.4, C33A12.3, unc-61, VW02B12L.2, npr-9, F11A6.16, scm-1, clec-164, epg-2, uev-1, txbp-3, F39B2.3, vtip-1,
W03F9.1, teg-1, mcm-10, unc-115, tftc-1, ppgn-1, hif-1, fbxa-141, fars-3, Y56A3A.7, rgef-1, pig-1, tam-1, ooc-3, prel-1, rig-5, F47B7.2, pmpl-1, yif-1, smc-4, F35G12.7, nol-10, cec-5, rbm-12, Y106G6D.5,
T16G1.9, T16G1.18, dhhc-10, ergi-3, lin-17, ppm-1.G, dagl-2, alh-11, T17H7.7, mig-5, cct-1, nssp-33, uig-1, thum-1, Y55B1AR.2, Y50D4A.5, Y50D4A.1, mutd-1, cyn-12, K06H7.2, mif-3, ceh-58, F46G11.4, F13G3.10, mdt-19,
apb-1, rps-10, tmem-39, nmad-1, hach-1, mob-2, Y54F10AL.1, F54D5.5, hlb-1, lin-59, rpl-15, K11H12.8, K11H12.1, Y41D4A.6, Y41D4A.4, EEED8.15, E02A10.3, skih-2, F01G4.4, rpl-8, calf-1, W05H12.4, C01A2.1, mig-17, chmp-7,
unc-119, npp-12, T23H2.3, klp-11, bet-2, atg-16.2, F20C5.11, rpt-4, rpoa-49, nfyc-1, spop-1, acs-13, pbs-2, eif-6, rps-24, T07A9.14, T26A8.4, pdtf-1, fbxa-75, aprt-1, plrg-1, F53C3.6, citk-1, K08B5.2, pigm-1,
W09C5.12, B0491.6, vps-2, tiar-2, ttc-7, ddp-1, vps-50, cey-4, prp-21, gldi-1, lin-7, Y54G11A.9, Y54G11A.17, elof-1, nlr-1, set-21, rpl-7A, supr-1, dnj-28, Y71F9AR.2, sym-4, sqv-1, D2096.5, mrpl-12, Y39A1A.22,
Y39A1A.21, Y39A1A.20, sorb-1, dos-2, cank-26, malt-1, ceh-38, acy-1, wrb-1, unc-5, pqn-70, Y50D4A.4, F59A6.11, klc-2, hsp-60, Y22D7AL.10, marc-6, unc-53, F09C8.2, msp-76, mnr-1, pro-3, Y39B6A.13, cmk-1, gut-2,
eea-1, zyg-8, mafr-1, arx-3, oct-2, zipt-9, swsn-3, Y76B12C.9, Y39G8C.2, R05C11.4, ser-4, hex-3, fbxb-85, clpp-1, tmie-1, nep-26, mdt-22, sup-35, Y48A6C.4, K08F11.1, unc-76, vha-9, slc-36.1, klp-19, ave-1,
Y82E9BR.19, M01G5.1, Y54G11A.2, czw-1, K02F2.5, F20D12.12, uri-1, mdt-18, dbr-1, spc-1, idi-1, grp-1, egl-27, K06H7.7, his-68, his-67, alg-5, unc-1, C34C12.8, pfd-1, F01G4.6, syx-5, F55A11.1, kel-1, ptp-2,
frh-1, syg-2, ttr-54, tsp-12, sgt-1, pigs-1, copg-1, btbd-10, plp-1, F45E4.6, jnk-1, imp-2, enpl-1, F10E7.5, arx-5, Y37D8A.2, D1069.3, tgs-1, otub-2, lin-46, R186.8, R186.3, sod-2, sin-3, C27C12.4,
C27C12.1, Y53G8AR.8, Y53G8AR.6, pak-2, C45B11.9, C45B11.8, cox-6B, nduc-2, Y71H2AM.20, tpan-1, Y44A6D.1, ntl-2.1, nduf-5, Y54E10BL.3, zig-1, kin-2, hmg-11, clec-140, T05A7.6, dpy-23, zwl-1, dot-1.1, scpl-3, dnj-10, upp-1,
dlk-1, jtr-1, Y77E11A.7, T04C9.2, T04C9.1, K11D2.4, mdt-9, panl-2, mrps-16, ilcr-2, mai-2, B0546.4, swp-1, rpl-23, fzy-1, F12A10.8, unc-112, snpn-1, mdf-2, nduv-3, C02B10.4, prx-1, mgrn-1, F37F2.2, rfc-4,
nlp-4, exos-3, eef-1A.1, unc-40, npp-7, nssp-30, ttll-4, daf-16, rps-17, W02B3.3, F17E5.2, pash-1, seip-1, ldh-1, F30A10.3, stip-1, C07E3.9, fmil-1, Y57G11C.1130, wdr-54, snf-1, prp-18, mccc-1, ZK265.7, slo-2,
rpl-31, sac-2, rps-19, mau-2, hsr-9, egl-21, fbxb-58, rhgf-3, F08G2.5, num-1, imb-2, atgp-2, Y105C5A.1, C43G2.3, vps-36, chd-7, kin-19, rps-3A, ifet-1, T05H10.1, nhr-21, ape-1, pqn-27, E01G4.3, smn-1,
romo-1, klp-16, rpl-37A, bop-1, smg-8, set-18, gldi-4, tex-2, atx-2, ecps-1, kcc-2, eif-3.C, F40F4.7, C03A3.2, hut-1, clec-264, ndua-1, F31D4.5, tent-5, Y53G8AM.8, hrpu-1, unc-7, igcm-2, F02E9.5, isy-1,
gtnt-22, rab-7, mex-1, W03C9.5, rsp-6, gar-2, C33H5.13, F58D5.5, mdt-1.2, mrpl-47, egl-3, bag-1, ccb-1, B0222.15, vha-8, rpl-22, ify-1, fipr-17, exos-1, Y48A6B.3, C17H12.2, scyl-1, hrpa-1, bath-39, npp-13,
T10E9.8, T10E9.2, wrt-5, F32B4.5, phm-2, rfl-1, pcn-1, col-8, sec-61.G, F32D8.7, F32D8.13, pas-2, nhr-8, mrps-24, mrpl-1, emc-6, cct-7, athp-1, T10B5.4, D1054.1, sec-15, C28G1.2, exos-2, metl-1, ngat-1,
F37A8.5, nphp-4, clec-47, spr-2, nkb-3, clec-126, ric-3, dhhc-9, Y41E3.1, wrk-1, F32B5.7, stl-1, sacm-1L, rab-19, fem-2, eel-1, Y62E10A.23, Y62E10A.20, nurf-1, wwp-1, stdh-1, icd-2, prp-8, bath-42, noca-2,
top-2, npp-3, hel-1, C26D10.4, Y94H6A.3, set-20, tos-1, pfn-1, par-1, tbc-16, met-1, frm-3, brc-2, T07E3.3, R13A5.7, C43E11.12, C35C5.10, mec-9, vps-60, ari-1.1, F41E6.15, hmgs-1, F25B4.4, lis-1, sdc-2,
mrpl-55, vps-39, hgo-1, F28F9.2, glr-5, Y54G11A.14, cox-4, mtm-5, cgh-1, Y34B4A.7, C07H6.9, sap-140, unc-14, trpp-4, utp-20, adm-2, F13E6.1, H05C05.2, nac-3, mog-5, fbxl-3, ska-3, rps-12, eelo-2, Y97E10AR.1,
rpb-3, pas-4, lron-3, gpb-2, egl-30, C53H9.4, unc-80, mboa-2, lron-13, W04B5.8, sdz-38, lin-36, his-66, his-65, his-58, his-57, his-47, Y57G11C.22, tbca-1, rha-2, eif-2gamma, C36B1.9, wdr-46, pir-2, rpa-2,
nhr-1, sut-6, B0511.19, sec-5, pir-1, mbk-2, ben-1, hrpr-1, Y87G2A.18, Y87G2A.1, srh-246, ntl-11, fkb-6, cyp-31A2, F31D4.2, T19D12.6, mrps-28, gei-4, cla-1, unc-16, osta-2, bath-25, ZK1098.12, Y43F8B.2, Y37F4.6,
unc-2, tufm-1, K10C3.4, set-6, aipl-1, him-17, rde-4, cox-14, Y70G10A.4, par-5, T28D6.5, M117.3, dnj-1, B0035.15, ech-5, air-2, M02F4.2, F56B3.11, B0207.6, Y44E3A.1, cnk-1, lin-28, Y71G12B.18, R12G8.1, cct-6,
alh-9, aex-3, R02F2.1, Y18D10A.4, Y71A12B.12, Y62H9A.7, H38K22.9, sel-2, pbs-7, F39H11.1, wve-1, R06C1.4, ears-2, uncp-18, C45G9.2, C45G9.11, Y1A5A.1, C36E8.6, dsh-1, coh-1, ceh-89, lrk-1, vha-10, sti-1, apa-2,
Y106G6G.4, Y106G6G.2, sfrp-1, C26D10.6, tmed-10, cki-2, Y51H4A.1, F30F8.10, mtm-9, unc-108, F44E7.4, smg-1, haps-1, unc-85, mob-3, aatf-1, mrpl-40, attf-3, F54C4.4, slc-36.4, rab-10, zfp-3, spat-1, scd-1, F57C2.5,
nsf-1, T13F2.2, C05D12.7, pqn-80, cdc-6, acin-1, pdl-1, bra-1, rps-5, rpl-11.2, zfp-2, xnd-1, rabn-5, madf-11, dnpp-1, Y48C3A.20, wdr-37, nlp-76, cyn-10, gopc-1, C15H9.9, fox-1, fce-2, F48F5.8, dnj-16,
Y71G12B.35, ssp-28, unc-18, rpl-17, aps-3, Y48G8AL.7, tcab-1, apg-1, C15C6.3, tag-340, nhl-2, tbc-14, pqn-65, cyn-4, copz-1, epg-8, syf-2, K04G7.1, sde-2, F52C12.6, F52C12.2, rpl-28, mrpl-49, mak-2, zfyv-19,
natb-1, flp-1, abhd-12, ZK686.2, T10B10.4, rpl-42, T23B5.3, gpr-158, str-12, fbxa-153, tmem-107, rps-26, cyn-1, tag-65, ccz-1, C25A8.5, rcor-1, F46H5.3, ceh-32, dpy-26, sol-2, sft-1, nasp-2, lin-10, C50B6.3,
C15H9.4, T28D6.4, fdx-2, Y73F8A.26, madd-3, T23F2.4, rbf-1, gcy-33, cpr-9, lnp-1, arf-6, Y116A8C.9, stn-2, lin-40, abts-1, ZK1053.2, srbc-3, unc-73, sem-4, nmt-1, ilkp-1, F33A8.4, dyrb-1, dnj-23, cnd-1
